Disease: Retinal Arterial Macroaneurysm with Supravalvular Pulmonic Stenosis
Species: Rattus norvegicus
Database: Rat Genome Database disease ontology annotations
Identifier: DOID:9000951
Synonyms: FAMILIAL RETINAL ARTERIAL MACROANEURYSM; IGFBP7-RELATED DISORDER; RAMSVPS
Parent terms: is a pulmonary valve stenosis; is a Retinal Arterial Macroaneurysm
Evidence codes: ISO sequence orthology

Genes annotated directly (1):
- Igfbp7 (insulin-like growth factor binding protein 7): ISO from OMIM; ISO from ClinVar PMID:25741868
